Gene list: posttranscriptional gene silencing by RNA (GO:0035194)
Species: Drosophila melanogaster
Database: FlyEnrichr library GO Biological Process 2018
Set type: genes annotated to a Gene Ontology biological process

Genes (37):
- aub (aubergine)
- pasha (partner of drosha)
- Hsc70-3 (Heat shock protein 70 cognate 3)
- CG5877 (uncharacterized protein)
- Dcr-2 (Dicer-2)
- Mov10 (Mov10 RISC complex RNA helicase)
- ppk29 (pickpocket 29)
- Cbp20 (cap binding protein 20)
- AGO3 (Argonaute 3)
- gw (gawky)
- AGO1 (Argonaute-1)
- Cbp80 (cap binding protein 80)
- AGO2 (Argonaute 2)
- Rm62 (Rm62)
- Hsc70-4 (Heat shock protein 70 cognate 4)
- Helz (Helicase with zinc finger)
- Ars2 (Arsenic resistance protein 2)
- Dcr-1 (Dicer-1)
- spn-E (spindle E)
- blanks (blanks)
- Gas41 (Gas41)
- qin (qin)
- Hen1 (Hen1 methyltransferase)
- Ccdc85 (Ccdc85)
- bel (belle)
- trsn (translin)
- armi (armitage)
- Ge-1 (Ge-1)
- DCP2 (Decapping protein 2)
- CG6701 (uncharacterized protein)
- heca (headcase)
- DCP1 (Decapping protein 1)
- Tis11 (Tis11 zinc finger protein)
- piwi (P-element induced wimpy testis)
- vig (vasa intronic gene)
- pcm (pacman)
- me31B (maternal expression at 31B)
